Distichiasis
Homo sapiens, Human Phenotype Ontology gene annotations

Double rows of eyelashes.

Identifier: HP:0009743
Synonyms: Distichiasis of eyelid eyelashes
Parent terms: is a Multiple rows of eyelashes

Genes with this phenotype in their diseases (8):
- HSPG2 (heparan sulfate proteoglycan 2): Schwartz-Jampel syndrome (ORPHA:800, occasional)
- YARS2 (tyrosyl-tRNA synthetase 2): Mitochondrial myopathy and sideroblastic anemia (ORPHA:2598, very frequent)
- CTNND1 (catenin delta 1): blepharocheilodontic syndrome 2 (OMIM:617681, 2/3); Blepharo-cheilo-odontic syndrome (ORPHA:1997, very frequent)
- CDH1 (cadherin 1): blepharocheilodontic syndrome 1 (OMIM:119580, 8/8); Blepharo-cheilo-odontic syndrome (ORPHA:1997, very frequent)
- PUS1 (pseudouridine synthase 1): myopathy, lactic acidosis, and sideroblastic anemia 1 (OMIM:600462, very rare); Mitochondrial myopathy and sideroblastic anemia (ORPHA:2598, very frequent)
- FOXC2 (forkhead box C2): lymphedema-distichiasis syndrome (OMIM:153400, 42/42); Lymphedema-distichiasis syndrome (ORPHA:33001, very frequent)
- PRR12 (proline rich 12): neuroocular syndrome 1 (OMIM:619539, 1/3)
- TWIST2 (twist family bHLH transcription factor 2): Focal facial dermal dysplasia type III (ORPHA:1807, frequent); focal facial dermal dysplasia type III (OMIM:227260, 19/21)

Genes in whose patients this phenotype was looked for and not seen (1):
- DLX4 (distal-less homeobox 4): orofacial cleft 15 (OMIM:616788, 0/2)
